GO term: regulation of mitotic nuclear division
Species: Saccharomyces cerevisiae S288C
Database: Gene Ontology annotations
Description: Any process that modulates the frequency, rate or extent of mitosis.
Identifier: GO:0007088
Synonyms: regulation of mitosis
Parent terms: is a regulation of mitotic cell cycle; is a regulation of cell cycle process; is a regulation of nuclear division
Regulates: regulates mitotic nuclear division
Child terms with annotated genes: negative regulation of mitotic nuclear division (22); positive regulation of mitotic nuclear division (9); regulation of mitotic cell cycle spindle assembly checkpoint (10)
Aspect: biological process
Evidence codes: IMP mutant phenotype; IPI physical interaction

Genes annotated directly (5):
- ECO1 (Eco1p): involved in, IMP PMID:9990855
- NUP53 (FG-nucleoporin NUP53): involved in, IMP PMID:14697200; IPI with PSE1 PMID:14697200
- BFR1 (Bfr1p): involved in, IMP PMID:8913743
- PSE1 (importin PSE1): involved in, IMP PMID:14697200
- RTT101 (cullin RTT101): involved in, IMP PMID:12676951

Further genes annotated to more specific terms (35):
- MAD2 (spindle checkpoint protein MAD2)
- AMN1 (Amn1p)
- CTF3 (Ctf3p)
- GLC7 (type 1 serine/threonine-protein phosphatase catalytic subunit GLC7)
- ISC1 (inositol phosphosphingolipid phospholipase)
- SGO1 (Sgo1p)
- SLI15 (Sli15p)
- CDC23 (anaphase promoting complex subunit CDC23)
- CEP3 (Cep3p)
- MAD1 (coiled-coil domain-containing protein MAD1)
- MAD3 (Mad3p)
- APC5 (anaphase promoting complex subunit 5)
- CHL4 (Chl4p)
- DSL1 (Dsl1p)
- BIR1 (survivin)
- CDC55 (protein phosphatase 2A regulatory subunit CDC55)
- IBD2 (Ibd2p)
- SPC105 (kinetochore-microtubule binding complex subunit SPC105)
- CDC20 (ubiquitin-protein transferase activating protein CDC20)
- ULP2 (SUMO protease ULP2)
- APC11 (anaphase promoting complex subunit 11)
- NBL1 (borealin)
- CDC16 (anaphase promoting complex subunit CDC16)
- BUB3 (Bub3p)
- MND2 (Mnd2p)
- HSL7 (protein arginine N-methyltransferase)
- CTF19 (Ctf19p)
- CDH1 (Cdh1p)
- TPD3 (protein phosphatase 2A structural subunit TPD3)
- YPI1 (type 1 protein phosphatase-activating protein YPI1)
- FIN1 (Fin1p)
- BUB1 (protein kinase BUB1)
- GAC1 (protein phosphatase regulator GAC1)
- MPS1 (serine/threonine/tyrosine protein kinase MPS1)
- IPL1 (aurora kinase)
